Curated Gene Ontology annotations of one organism
Evidence codes: ISS sequence or structural similarity

mitochondrial inner membrane (cellular component, GO:0005743)
- MT-CYB (Cytochrome b): located in, ISS
- MT-ND4L (NADH-ubiquinone oxidoreductase chain 4L): located in, ISS

respiratory chain complex I (cellular component, GO:0045271)
- MT-ND4L: part of, ISS

NADH dehydrogenase (ubiquinone) activity (molecular function, GO:0008137)
- MT-ND4L: enables, ISS

Organism: Pipistrellus abramus
